# caveola (GO:0005901)

Organism: Rattus norvegicus
Source: miEAA, GO Annotations indirect mature

microRNAs (25):
- rno-miR-223-3p
- rno-miR-26b-5p
- rno-miR-21-5p
- rno-miR-151-5p
- rno-miR-543-5p
- rno-miR-290
- rno-miR-29b-1-5p
- rno-miR-494-3p
- rno-let-7d-5p
- rno-miR-30a-5p
- rno-miR-99a-5p
- rno-miR-125a-5p
- rno-miR-145-5p
- rno-miR-30e-5p
- rno-let-7e-5p
- rno-let-7i-5p
- rno-miR-29c-3p
- rno-miR-125a-3p
- rno-miR-29a-3p
- rno-miR-378a-3p
- rno-miR-139-5p
- rno-miR-320-3p
- rno-let-7a-5p
- rno-miR-29b-3p
- rno-miR-455-5p
